Organism: Homo sapiens
Source: CellMarker 2.0
Tissue: Lymphoid tissue
Condition: normal

Marker genes (4):
- CXCR5 (C-X-C motif chemokine receptor 5): experiment (PMID 30778076)
- CD4 (CD4 molecule): experiment (PMID 30778076)
- CXCR3 (C-X-C motif chemokine receptor 3): experiment (PMID 30778076)
- CCR6 (C-C motif chemokine receptor 6): experiment (PMID 30778076)

Cell type: Circulating T follicular helper cell, Lymphoid tissue
Papers: Adenosine deaminase-1 delineates human follicular helper T cell function and is altered with HIV. Nature communications 2019 (PMID 30778076)
